Organism: Homo sapiens
Source: Enrichr library PheWeb 2019
Set type: genes mapped to variants associated with a trait
Resource: http://pheweb.sph.umich.edu/

Genes (16):
CDC73, ADAMTS6, DCD, INF2, TUBB, MMP16, IRGC, AGAP1, MMP10, MCTP2, LINC00955, ALDH1A2, CWC27, MMP1, FLOT1, RGS2

Gene set: Contracture of joint
